Gene set: intermediate stratum of r1BM
Species: Mus musculus
Database: Enrichr library Allen Brain Atlas
Set type: genes expressed above or below the brain average in a brain structure
Resource: http://www.brain-map.org/

Up-regulated or higher (301):
Plau, Gng2, Fgfr4, Lctl, Aspa, Pax7, Dpysl5, Copa, Ntf3, Vcl, Aldh1a1, Kcnd3, Pde1c, Vipr2, Pax3, NAT6, Ddc, Vsx2, Mog, Ndor1, Pip, Slc40a1, Dcst1, Gstm1, Pcdhga2,
Daam2, Crebzf, Ca13, Slc10a4, Mab21l1, Chrm5, Gjc3, Lsm5, Rtn4ip1, Ddx3x, Tm4sf20, Dcc, Sec24a, Krt84, Dennd5a, Gucy2f, Anln, Plek2, Pdlim2, Galm, Pgm3, Lpar1, Fam169a, Syt9, Krt4,
Kcnh8, Teddm1a, Nupr1, Clrn3, Chrna5, Kank4, Fgd5, Coq7, Pdcd1, Egflam, Nkain4, Nsun6, Dynlt2b, Rassf1, Reg3a, Tph2, Plod1, Tmlhe, Cds2, Arhgap6, Ier3ip1, Rasgrp3, Ube3a, Rgn, Lrrc3b,
Clcn5, Ntrk1, Cbln4, Srfbp1, Crb1, Spg7, Optn, Gch1, Rnf152, Lhx5, Cstb, Or5a1, Pcsk4, Ap3b1, Idh1, Mvd, Slc25a13, Sox10, Apba1, Sox5, Tff3, ADH1C, Twist2, Hopx, Tubgcp3,
Fbp2, Ppil3, Zbtb2, Ntn1, Htr1a, Hspb3, Ca3, Plb1, Tacr3, Tmc1, En2, Gucy2c, Pcdhb16, C1qb, Snx6, Tssk4, Hps1, Gjb1, Slc17a2, Rad51c, Ppp2r2b, Hlx, Pgghg, Nr1h4, Krtcap2,
Tmcc3, Amtn, Il36b, Gmps, Pirb, Prkn, Nudt21, Mrap2, Sergef, Cryba2, Fam47c, Dnajc25, Cntn4, Pabir2, Prr5l, Gp1bb, Sdc2, Glra3, Elovl5, Pdcl2, Gpr37, MMP23B, Raver1, Slc22a3, Dennd1b,
Gnat2, Adipor2, Pbx3, Mobp, Slc6a3, Hdac6, Slc6a11, Dph2, Psat1, Pdilt, Cdca7, Trappc5, Bard1, En1, Fa2h, Ankrd24, Tshz2, Gls, Usp39, Ovgp1, Insig1, Prr11, Fam8a1, Etfb, Sntg2,
Or4q3, OR13C8, Esr2, Fan1, Rcan3, Sptlc3, Sh2d1a, Slc6a1, Sycp3, Tshr, Tnfrsf11b, Nde1, Ubl3, Slco3a1, Pafah1b3, Or52h1, Eef1d, Emx2, Hcrtr1, Cacybp, Plekhg3, Camp, Cdh23, Tbc1d8b, Grb10,
Cog8, Ropn1l, Cacng4, Sfn, Marchf8, Gata5, Arrdc3, Psme1, Cebpg, Ptpn7, Rac2, Snrpd2, Snx33, Gpr142, Foxa1, Insl6, S100a10, Eml2, Spa17, Hapln2, Elovl1, Omp, Ntsr1, Maob, Rs1,
Kif18b, Mtmr1, Ppp1r3d, Stx3, Ptger4, LOC100129520, Plin3, Cr2, Rnf111, Ccl28, Amigo3, OR2T8, Cdc6, Slc39a11, Bbs4, Or1l8, Myom1, Ampd3, Slc6a4, Cnr2, Slc46a2, Cdhr2, Tonsl, Gltp, Nme5,
Gpc3, Sh2d7, Tmem63a, Corin, Edem1, Atp2c1, Dbx1, Pdgfrl, Ldhd, Cish, Apoc2, Odf4, Col11a1, Slc17a8, Nyx, Ifit1, Myom3, Nanog, Pjvk, Plod2, LOC728637, Vav1, Cdh8, Otp, Ugt8a,
Cpa5, Rimklb, Gfral, Traf5, Fbn1, Lims1, Steap4, Gatm, Tns1, Tespa1, Lrrc69, Cyth2, Nol7, Il27ra, S100a16, Rit2, Clec5a, Pnoc, Slc18a2, Pcdhac1, Cryba1, Nsun4, Zscan10, Gpr141, Serpinb7,
Fam184a

Down-regulated or lower (300):
ZNF7, Fndc3b, Dsc3, LTO1, Spock1, Shld2, Ttc16, Exoc8, Crebbp, Xrn1, Twist1, Crtc1, Zfp41, Rab3d, Fezf2, Dcaf1, Tcp1, Pde7b, C1ORF112, Taf1c, Homer3, Klf12, Tnfaip8l2, Rasa3, Wdr76,
Nat14, Mef2a, Med25, Pcdha12, Eif1ad, Mical2, Cwc25, Oxnad1, Sec24d, Axin2, Lima1, Phf8, Tbccd1, Hdhd5, Ccdc12, Adad1, Rybp, Gnl1, Bcl2l11, Serpinc1, Scube2, Glipr2, Rrp9, Vsig4, Usp36,
Golga2, Tet3, C10ORF128, Ccdc154, Ttc13, Klk12, Kcng1, Dytn, Limd2, Il7, Mfap3, Hpgds, Klhl10, Fam163b, Elovl4, Dgki, Ppp1r3g, Arb2a, Rem2, Gabra5, Furin, Fam131a, Zfp775, Dnhd1, Dbx2,
Tmem167b, C1ORF146, Fkbp5, Rev1, Runx1t1, Sorcs2, Stxbp5, Plagl1, Tfap2b, Ahdc1, Iqck, C19ORF67, Pkp2, Cntrob, Nsmce4a, Casp3, Vgll4, Ciz1, Noc4l, Atp9a, Hrh3, Gfod2, Ror2, Ndufb11, Hsf1,
Prdx6, Or52j3, Nqo1, Syt10, Krt27, Adam21, Lhx2, Rrn3, Lipk, Lrig3, Lingo3, Ccdc122, Trib1, Ccdc92, Por, C11ORF68, Kctd2, Mmd, Plch2, C9ORF117, Ccl2, Seh1l, Mdga2, P3h3, Ier5l,
Slc41a1, Inpp4b, Cfap100, Ska1, Il21r, Zbtb12, Usp13, Pcdh8, Fhad1, Tmco6, ZNF383, Gtf2a1, Igfn1, Aqp5, Uggt2, Klk7, Nrn1, Taf8, Usp15, Txk, ZNF839, Atl2, Gmeb2, Zkscan1, Gcc2,
Zhx2, Phf2, Gpr137c, Rab39b, Srsf7, Baz1a, Spp2, Gng10, Phf13, Ppdpf, Stac, Nr4a3, Ribc1, Ppp3ca, Tfdp1, Zfp524, Rasal3, Usp30, Hoxb4, Pbx1, Tmtc1, Usp28, Tbx4, Csad, Bag4,
Insm1, Rfc5, Kif2b, Zbtb24, Xpa, Phrf1, Taar2, Alpk1, Lrrc2, LOC728763, Prelid2, Dennd4c, Dok3, Otub2, Mmp25, Adipor1, Dot1l, Fam81a, Chst4, Fam72a, F2rl1, Chtf8, Ccdc9, Zgpat, Vegfc,
Il17rd, Sra1, Slc25a16, Trem2, Rnf146, Ebna1bp2, Fgf9, Ap4s1, Npm2, Fbxo36, Slc12a9, Hpd, Sertad1, Mafb, Gramd4, Gins2, Cse1l, Manbal, Grpr, Tcof1, C3ORF38, Dscc1, Dnai3, Uhrf2, Bcor,
Rtl3, Hivep3, Crb2, Ctu1, Sost, Lpar4, Srsf11, Plcb2, Orc4, Piwil2, Mtmr3, Zc3h3, Cib4, Mstn, Cyrib, Wtap, Vps45, Gpbp1l1, Nsd1, Cox7a1, Wwc2, Wnt10a, Vwc2, Mia3, Calhm6,
Dsg2, Zfand1, Kcnk18, Naaa, Sertad2, Acap3, Foxl1, Drc5, Hhipl1, Zfp335, Slc25a14, Psmd9, Irs2, Ercc3, Ltv1, Pheta2, Ctdspl, Zfp507, Esrp1, Apoa1, Lamb3, Prrg2, S100a13, Bahcc1, Shb,
Hlf, Glp2r, Lactb2, Gemin8, Prdm15, C9ORF78, Phf5a, C4ORF47, Ccdc57, Dnase2b, Ltbr, Tmem215, Or6f1, Rilp, Fstl4, Tbc1d22b, Tbx10, Adamts13, Mcub, Tdrd6, Slk, Zfp451, Habp2, C9ORF173, Zfp287
